microRNA set: metanephric glomerular capillary formation
Species: Homo sapiens
Database: miEAA, miRPathDB GO Biological process mature

microRNAs (4):
hsa-miR-34a-5p, hsa-miR-29b-3p, hsa-miR-181a-5p, hsa-miR-34c-5p
